Relations of Homo sapiens RBM41 in curated interaction databases, through Pathway Commons

RBM41 interacts with BICD2 (IntAct/BioGRID) [PMID 32296183]; CCDC85B (IntAct/BioGRID/HPRD) [PMID 16189514]; CCHCR1 (IntAct/BioGRID) [PMID 32296183]; CCNC (IntAct/BioGRID) [PMID 32296183]; CEP76 (IntAct/BioGRID) [PMID 32296183]; COIL (BioGRID) [PMID 34079125]; DHX8 (BioGRID) [PMID 34079125]; DISC1 (IntAct/BioGRID) [PMID 32296183]; EGFR (BioGRID) [PMID 18271526]; GOLGA2 (IntAct/BioGRID) [PMID 25416956, 32296183]; HNF4A (BIND) [PMID 14988562]; HNRNPC (IntAct/BioGRID/HPRD) [PMID 16189514, 21516116, 25416956]; HNRNPK (IntAct/BioGRID/HPRD) [PMID 16189514]; HOOK2 (IntAct/BioGRID) [PMID 32296183]; HSF2BP (IntAct/BioGRID) [PMID 32296183]; KIFC3 (IntAct/BioGRID) [PMID 32296183]; KRT27 (IntAct/BioGRID) [PMID 32296183]; KRT40 (IntAct/BioGRID) [PMID 25416956]; LZTS2 (IntAct/BioGRID) [PMID 25416956]; MAD2L1 (BioGRID) [PMID 33961781]; MEOX1 (IntAct/BioGRID) [PMID 32296183]; MIPOL1 (IntAct/BioGRID) [PMID 25416956]; MKRN3 (IntAct/BioGRID) [PMID 25416956]; MTUS2 (IntAct/BioGRID) [PMID 30886144, 32296183]; NFKBID (IntAct/BioGRID) [PMID 32296183].
RBM41 interacts with NINL (IntAct/BioGRID) [PMID 25416956]; PNMA1 (IntAct/BioGRID) [PMID 25416956]; RAC3 (IntAct) [PMID 20195357]; RALYL (IntAct/BioGRID) [PMID 16189514, 25416956]; RBPMS2 (IntAct/BioGRID) [PMID 32296183]; RINT1 (IntAct/BioGRID) [PMID 25416956, 32296183]; RNF123 (BioGRID) [PMID 29676528]; RNF139 (HPRD) [PMID 16189514]; SNRNP40 (BioGRID) [PMID 37689310]; SPAG5 (IntAct/BioGRID) [PMID 25416956]; TGM5 (IntAct/BioGRID) [PMID 32296183]; TRAF1 (IntAct/BioGRID) [PMID 25416956]; TRAF2 (IntAct/BioGRID) [PMID 25416956, 32296183]; TRIM27 (IntAct/BioGRID) [PMID 25416956]; TRIM54 (IntAct/BioGRID) [PMID 25416956]; ZBTB10 (IntAct/BioGRID) [PMID 32296183]; ZRANB1 (BioGRID) [PMID 35944360].